Organism: Homo sapiens
Source: Harmonizome dataset GeneRIF Biological Term Annotations
Set type: biological term
Association: gene-biological term associations from literature-supported statements describing functions of genes
Measurement: association by literature curation

Genes (104):
MRTFA ACVR2A BMP15 HFE ID1 BMP2 RNF111 ATL1 MBP TWSG1 SACK1G FGFR3 CTNNB1 HAMP BMP1 MIR135B TP63 FBN1 CTDP1 LTBP4 CAV1 SPART SMAD4 MIR20A GREM1
ZCCHC12 SDC2 WNT1 RUNX2 CDX2 NEO1 TNF MIR302A BMP7 SPAST TGFBR1 HGS GPC1 TLE4 ID3 BMPR1A TGFB2 RGMA MGP NIPA1 GDF5 ZFYVE9 PPM1A COPS5 NPTX1
RHOA BMPR2 SKIL MRTFB PCIF1 SMAD7 BMPR1B NODAL GDF7 XIAP BMI1 IL6 CDH1 BMPER MSX2 IGF1R SPINT1 STUB1 SOST AKT1 PSAP CTBP1 CREB1 PPM1H UBE2O
POLR2A TGFBR3 FGF2 PAX6 WNT2B TGFB1 RGMB HJV CRIM1 PRKG1 SMAD1 LMX1A MAPK14 NOG FGF10 CALCA BMP6 SMAD5 ACVR1 TGFB1I1 GDF6 SOX2 CHRD APLN SMAD6
LRP4 GDF3 SOSTDC1 BMP4

Set: bmp
